Organism: Danio rerio
Source: Alliance of Genome Resources disease annotations
Evidence codes: IEA electronic annotation

Associated genes (3):
- dhh (desert hedgehog signaling molecule): implicated via orthology, IEA based on DHH (Hsa); IEA based on Dhh (Mmu)
- dhx37 (DEAH-box helicase 37): implicated via orthology, IEA based on DHX37 (Hsa)
- sox32 (SRY-box transcription factor 32): implicated via orthology, IEA based on SRY (Hsa)

Further genes annotated to more specific terms (16):
- cbx2 (chromobox 2)
- zgc:56622 (zgc:56622)
- sox9a (SRY-box transcription factor 9a)
- nr5a1a (nuclear receptor subfamily 5, group A, member 1a)
- cyp11a1.2 (cytochrome P450 family 11 subfamily A member 1, tandem duplicate 2)
- zfpm2b (zinc finger protein, FOG family member 2b)
- alpi.2 (alkaline phosphatase, intestinal, tandem duplicate 2)
- nr0b1 (nuclear receptor subfamily 0, group B, member 1)
- alp3 (alkaline phosphatase 3)
- nr5a1b (nuclear receptor subfamily 5, group A, member 1b)
- alpi.1 (alkaline phosphatase, intestinal, tandem duplicate 1)
- zgc:101765 (zgc:101765)
- map3k1 (mitogen-activated protein kinase kinase kinase 1, E3 ubiquitin protein ligase)
- zfpm2a (zinc finger protein, FOG family member 2a)
- sox9b (SRY-box transcription factor 9b)
- cyp11a1.1 (cytochrome P450 family 11 subfamily A member 1, tandem duplicate 1)

Disease: 46,XY complete gonadal dysgenesis
A gonadal dysgenesis that is characterized by a normal 46,XY karyotype along with a progressive loss of germ cells on the developing gonads of an embryo.
Identifier: DOID:14448
Synonyms: 46,XY DSD/46,XY CGD; 46 XY gonadal dysgenesis; 46, XY Gonadal Sex Reversal; 46,XY sex reversal; Pure Gonadal Dysgenesis 46,XY; Swyer Syndrome
Parent terms: is a gonadal dysgenesis; is a 46, XY Disorders of Sex Development
Child terms with annotated genes: congenital adrenal insufficiency (2); 46,XY gonadal dysgenesis with minifascicular neuropathy (1); 46,XY sex reversal 6 (1); 46,XY sex reversal 9 (2); 46,XY sex reversal 3 (2); 46,XY sex reversal 8 (2); 46,XY sex reversal 7 (1); 46,XY sex reversal 10 (2); 46,XY sex reversal 5 (1); 46,XY sex reversal 2 (1); 46,XY sex reversal 1 (1); gonadoblastoma (3)
